AKT3 (AKT serine/threonine kinase 3)
Homo sapiens, KEA3, ARCHS4.coexp library

Content: genes co-expressed with the kinase across public RNA-seq samples

Co-expressed genes (300):
ABAT, ABI2, ACSL6, ADAM22, ADAM23, ADCY1, ADD2, ADGRB3, ADGRL3, AGAP1, AJAP1, AK5, AKAP11, AKAP6, AMER2, ANK2, ANK3, APBA1, APC, APP, ARHGAP21, ARHGAP32, ARHGAP35, ARHGAP5, ARHGEF12,
ARHGEF9, ARNT2, ARPP21, ASH1L, ATP2B2, ATP2B3, ATP8A1, ATP8A2, ATP9A, ATRNL1, B3GAT1, BLTP1, BMPR2, BRSK1, BSN, BTBD8, CACNA1E, CACNA2D1, CACNB4, CADM2, CADM3, CADPS, CALM1, CAMK2A, CAMKV,
CAMSAP2, CCDC85A, CCDC88A, CDK14, CDK5R1, CEP170, CHL1, CLASP2, CLCN4, CLIP3, CLSTN2, CLVS2, CNKSR2, CNTN1, CORO2B, CREG2, CSRNP3, CTIF, CTNNA2, CTNND2, DCLK1, DCLK2, DENND5B, DGKB, DGKI,
DIRAS1, DIRAS2, DLG2, DLG4, DLGAP1, DNAJC6, DNM1, DNM3, DOCK3, DOK6, DPYSL2, DPYSL3, DST, DYNC1H1, DZIP1, ELMOD1, EML2, EPB41L3, EPHA6, ERC2, EXOC6B, FAM131B, FAM168A, FAT3, FAXC,
FMN2, FMNL2, FRMPD4, FRRS1L, FUT9, GABBR1, GABRA1, GABRA4, GAS7, GNAO1, GPR158, GRIA1, GRIA3, GRIN2A, GRIN2B, GRM5, GSK3B, GUCY1A2, HECTD4, HECW1, HERC1, HPCAL4, HSPA12A, IDS, INPP5F,
KALRN, KBTBD11, KCNA1, KCNA2, KCNB1, KCNH1, KCNJ9, KCNMA1, KCNQ2, KCNQ3, KCNQ5, KCNS2, KCTD16, KIAA1549L, KIDINS220, KIF1A, KIF1B, KIF21A, KIF3C, KIF5A, KIF5C, LONRF2, LRP1B, LRRC7, MACF1,
MAGI2, MAN1A2, MAP1A, MAP1B, MAP2, MAPK10, MAPT, MEF2C, MICU3, MPDZ, MPPED1, MPRIP, MTCL3, MTURN, MYCBP2, MYEF2, MYO5A, MYO9A, MYT1L, NALCN, NAP1L2, NAPB, NBEA, NCAM1, NCKAP1,
NCS1, NDFIP1, NDRG4, NELL2, NEXMIF, NFASC, NFIA, NFIB, NMNAT2, NRCAM, NRSN1, NRXN1, NRXN2, NSG2, NTRK3, NUAK1, NUDT3, OLFM1, OPCML, PAFAH1B1, PAK3, PANK3, PCDH9, PCLO, PEG3,
PEX5L, PGM2L1, PHF24, PIP4K2B, PJA2, PLCB1, PLPPR4, PLXNA4, PNMA2, PNMA8A, PPFIA2, PPM1L, PPP2R2B, PPP2R2C, PPP3CB, PPP3R1, PREPL, PSD3, PTPRD, PTPRS, QKI, RAB3C, RAB6B, RAP2A, RAPGEF4,
RAPGEF5, RASGRF2, RBFOX1, RBFOX2, RGS7BP, RIMS1, RIMS2, RIMS3, ROBO2, RTN4, RUFY3, SACS, SCN2A, SCN3B, SCN8A, SCRN1, SECISBP2L, SEPTIN3, SERINC1, SGIP1, SHC3, SLC1A2, SLC2A13, SLC4A10, SLC8A1,
SNAP25, SNAP91, SORT1, SPAG9, SPARCL1, SPIRE1, SPTAN1, SPTBN1, SPTBN2, ST8SIA3, STOX2, STXBP1, STXBP5L, SULT4A1, SV2A, SV2B, SYN2, SYNE1, SYP, SYT1, SYT11, SYT16, TAOK1, TCF4, TENM4,
TLN2, TMEM151B, TMEM178B, TMOD2, TRIM2, TRIO, TTBK2, TTC3, TTLL7, TUB, TULP4, UNC13A, UNC13C, UNC80, WASF3, WDFY3, WDR47, XPR1, YWHAG, ZBTB18, ZDBF2, ZFYVE9, ZNF365, ZNF483, ZNF704
